PMC8384902-mmc7.xlsx-132 3TF Shared ChIP 3TF-KD-Unnamed 1 AR
Homo sapiens, Enrichr library Rummagene transcription factors

Study: PMC8384902
Set type: gene sets mined from supplementary tables of open-access papers
Resource: https://rummagene.com/

Genes (126):
- YBX1 (Y-box binding protein 1)
- PAM (peptidylglycine alpha-amidating monooxygenase)
- GSE1 (Gse1 coiled-coil protein)
- ZIC5 (Zic family zinc finger 5)
- VAV2 (vav guanine nucleotide exchange factor 2)
- RGS16 (regulator of G protein signaling 16)
- FOXA2 (forkhead box A2)
- HES1 (hes family bHLH transcription factor 1)
- TRIQK (triple QxxK/R motif containing)
- BTBD17 (BTB domain containing 17)
- SOX1 (SRY-box transcription factor 1)
- MBNL3 (muscleblind like splicing regulator 3)
- UGCG (UDP-glucose ceramide glucosyltransferase)
- EXO1 (exonuclease 1)
- JUND (JunD proto-oncogene, AP-1 transcription factor subunit)
- CKS1B (CDC28 protein kinase regulatory subunit 1B)
- DLX5 (distal-less homeobox 5)
- GRP (gastrin releasing peptide)
- MYCL (MYCL proto-oncogene, bHLH transcription factor)
- SYT4 (synaptotagmin 4)
- PLXNA2 (plexin A2)
- SDK2 (sidekick cell adhesion molecule 2)
- HEPACAM2 (HEPACAM family member 2)
- KCNB2 (potassium voltage-gated channel subfamily B member 2)
- RASSF6 (Ras association domain family member 6)
- SLC7A5 (solute carrier family 7 member 5)
- BTG2 (BTG anti-proliferation factor 2)
- RABGAP1L (RAB GTPase activating protein 1 like)
- GCNT2 (glucosaminyl (N-acetyl) transferase 2 (I blood group))
- RAB3B (RAB3B, member RAS oncogene family)
- CBX3 (chromobox 3)
- SYT7 (synaptotagmin 7)
- JAG2 (jagged canonical Notch ligand 2)
- KIF19 (kinesin family member 19)
- UBE2QL1 (ubiquitin conjugating enzyme E2 QL1)
- YWHAZ (tyrosine 3-monooxygenase/tryptophan 5-monooxygenase activation protein zeta)
- NR4A1 (nuclear receptor subfamily 4 group A member 1)
- LIMS1 (LIM zinc finger domain containing 1)
- CMIP (c-Maf inducing protein)
- KRT7 (keratin 7)
- BCL2 (BCL2 apoptosis regulator)
- MAP6D1 (MAP6 domain containing 1)
- TAMALIN (trafficking regulator and scaffold protein tamalin)
- TCF4 (transcription factor 4)
- CBFA2T2 (CBFA2/RUNX1 partner transcriptional co-repressor 2)
- MEST (mesoderm specific transcript)
- MS4A8 (membrane spanning 4-domains A8)
- NEB (nebulin)
- BTBD3 (BTB domain containing 3)
- RIPPLY3 (ripply transcriptional repressor 3)
- RHBDF1 (rhomboid 5 homolog 1)
- SEC11C (SEC11 homolog C, signal peptidase complex subunit)
- ROCK1 (Rho associated coiled-coil containing protein kinase 1)
- PRR15L (proline rich 15 like)
- ATF4 (activating transcription factor 4)
- GPRC5B (G protein-coupled receptor class C group 5 member B)
- PITPNM2 (phosphatidylinositol transfer protein membrane associated 2)
- SMG9 (SMG9 nonsense mediated mRNA decay factor)
- DUSP4 (dual specificity phosphatase 4)
- SH3BP4 (SH3 domain binding protein 4)
- SYPL1 (synaptophysin like 1)
- SRP9 (signal recognition particle 9)
- ADIPOR1 (adiponectin receptor 1)
- TFF3 (trefoil factor 3)
- IGFBP5 (insulin like growth factor binding protein 5)
- CKS2 (CDC28 protein kinase regulatory subunit 2)
- BCL6 (BCL6 transcription repressor)
- NEURL1B (neuralized E3 ubiquitin protein ligase 1B)
- RAB26 (RAB26, member RAS oncogene family)
- TEDC1 (tubulin epsilon and delta complex 1)
- TGFB2 (transforming growth factor beta 2)
- DBH (dopamine beta-hydroxylase)
- CCL28 (C-C motif chemokine ligand 28)
- TRIM9 (tripartite motif containing 9)
- NECAB3 (N-terminal EF-hand calcium binding protein 3)
- RAD1 (RAD1 checkpoint DNA exonuclease)
- RNF183 (ring finger protein 183)
- PROX1 (prospero homeobox 1)
- SCN3A (sodium voltage-gated channel alpha subunit 3)
- TTC3 (tetratricopeptide repeat domain 3)
- BMF (Bcl2 modifying factor)
- RASD1 (ras related dexamethasone induced 1)
- INSM1 (INSM transcriptional repressor 1)
- NFIX (nuclear factor I X)
- TMEM51 (transmembrane protein 51)
- GADD45G (growth arrest and DNA damage inducible gamma)
- GRIK3 (glutamate ionotropic receptor kainate type subunit 3)
- BLCAP (BLCAP apoptosis inducing factor)
- CEP250 (centrosomal protein 250)
- HSPB1 (heat shock protein family B (small) member 1)
- CLDN3 (claudin 3)
- NIPSNAP2 (nipsnap homolog 2)
- DLX6 (distal-less homeobox 6)
- DNASE2 (deoxyribonuclease 2, lysosomal)
- MYCLP1 (MYCL pseudogene 1)
- TCF12 (transcription factor 12)
- RBPJ (recombination signal binding protein for immunoglobulin kappa J region)
- MPG (N-methylpurine DNA glycosylase)
- CNKSR3 (CNKSR family member 3)
- DDC (dopa decarboxylase)
- GTSE1 (G2 and S-phase expressed 1)
- ETS2 (ETS proto-oncogene 2, transcription factor)
- CCDC167 (coiled-coil domain containing 167)
- SECISBP2 (SECIS binding protein 2)
- NKX2-1 (NK2 homeobox 1)
- CA5A (carbonic anhydrase 5A)
- ASCL1 (achaete-scute family bHLH transcription factor 1)
- NXPH4 (neurexophilin 4)
- SCGN (secretagogin, EF-hand calcium binding protein)
- LRATD2 (LRAT domain containing 2)
- KRT80 (keratin 80)
- CDC25B (cell division cycle 25B)
- SP6 (Sp6 transcription factor)
- ELF3 (E74 like ETS transcription factor 3)
- EPHX1 (epoxide hydrolase 1)
- KIFC3 (kinesin family member C3)
- SLCO3A1 (solute carrier organic anion transporter family member 3A1)
- ID2 (inhibitor of DNA binding 2)
- KCNN4 (potassium calcium-activated channel subfamily N member 4)
- B3GNT5 (UDP-GlcNAc:betaGal beta-1,3-N-acetylglucosaminyltransferase 5)
- LIFR (LIF receptor subunit alpha)
- VAMP2 (vesicle associated membrane protein 2)
- GCNT1 (glucosaminyl (N-acetyl) transferase 1)
- SNCAIP (synuclein alpha interacting protein)
- INPPL1 (inositol polyphosphate phosphatase like 1)
- MFSD2A (MFSD2 lysolipid transporter A, lysophospholipid)
